Gene list: Multiple Sclerosis, Secondary Progressive
Species: Homo sapiens
Database: Harmonizome dataset DisGeNET Gene-Disease Associations
Link: https://www.disgenet.org/browser/0/1/0/C0751965
Set type: disease
Association: gene-disease associations curated from genetic association studies
Measurement: genetic association by data aggregation from genome-wide association and other genetic association studies

Genes (18):
- CCL11 (C-C motif chemokine ligand 11)
- IL17A (interleukin 17A)
- TGM6 (transglutaminase 6)
- TNF (tumor necrosis factor)
- LAMC2 (laminin subunit gamma 2)
- IL2RA (interleukin 2 receptor subunit alpha)
- CCL26 (C-C motif chemokine ligand 26)
- CSF2 (colony stimulating factor 2)
- CCR9 (C-C motif chemokine receptor 9)
- FOXP3 (forkhead box P3)
- RGMA (repulsive guidance molecule BMP co-receptor a)
- IFNB1 (interferon beta 1)
- ISG20 (interferon stimulated exonuclease gene 20)
- IFNG (interferon gamma)
- VEGFA (vascular endothelial growth factor A)
- LGALS3 (galectin 3)
- MBTPS1 (membrane bound transcription factor peptidase, site 1)
- SOAT1 (sterol O-acyltransferase 1)
